Disease: clear cell adenocarcinoma
Species: Homo sapiens
Database: Alliance of Genome Resources disease annotations
Description: An adenocarcinoma that derives from epithelial cells which have clear cytoplasm.
Identifier: DOID:4468
Synonyms: clear cell adenocarcinomas; malignant mesonephroma; mesonephric adenocarcinoma; mesonephroid clear cell carcinoma; water-clear cell adenocarcinoma; water-clear cell carcinoma
Parent terms: is a adenocarcinoma; is a Mesonephroma
Evidence codes: IEP expression pattern

Associated genes (2):
- CBX7 (chromobox 7): marker, IEP PMID:24375438
- DAXX (death domain associated protein): marker, IEP PMID:23539629
